PE(18:2(9Z,12Z)/18:4(6Z,9Z,12Z,15Z))
Homo sapiens, Harmonizome dataset HMDB Metabolites of Enzymes

Link: http://www.hmdb.ca/metabolites/HMDB09096
Set type: metabolite
Association: protein-metabolite associations by manual literature curation
Measurement: association by literature curation

Genes (42):
ABHD4, ATP10A, ATP10B, ATP10D, ATP11A, ATP11B, ATP11C, ATP8A1, ATP8A2, ATP8B1, ATP8B2, ATP8B3, ATP8B4, ATP9A, CEPT1, NAPEPLD, PEBP1, PEBP4, PEMT, PISD, PLA2G10, PLA2G12B, PLA2G1B, PLA2G2D, PLA2G2E,
PLA2G2F, PLA2G3, PLA2G4A, PLA2G4B, PLA2G5, PLA2G6, PLD1, PLD2, PLD3, PLD4, PLSCR1, PLSCR2, PLSCR3, PLSCR4, PLSCR5, PLTP, SELENOI
